neuron projection morphogenesis
Canis lupus familiaris, Gene Ontology annotations

The process in which the anatomical structures of a neuron projection are generated and organized. A neuron projection is any process extending from a neural cell, such as axons or dendrites.

Identifier: GO:0048812
Parent terms: is a plasma membrane bounded cell projection morphogenesis; part of neuron projection development
Child terms with annotated genes: axonogenesis (199); dendrite morphogenesis (19); dendritic spine morphogenesis (8); neuron projection guidance (141); neuron projection arborization (5); neuron projection extension (28)
Aspect: biological process
Evidence codes: IBA biological aspect of ancestor; IEA electronic annotation

Genes annotated directly (4):
- CTTN (cortactin): involved in, IBA
- NYAP2 (neuronal tyrosine-phosphorylated phosphoinositide-3-kinase adaptor 2): involved in, IEA; IBA
- PPP1R12C (protein phosphatase 1 regulatory subunit 12C): involved in, IBA
- SGK1 (serum/glucocorticoid regulated kinase 1): involved in, IBA

Genes annotated directly: involved in, IBA; IEA (8):
NTF4, NGF, NCKAP1, SHTN1, NTF3, ANKRD27, BDNF, A0A8I3Q402

Genes annotated directly: involved in, IEA (21):
- ALS2 (alsin Rho guanine nucleotide exchange factor ALS2)
- BMP7 (bone morphogenetic protein 7)
- DAB2IP (DAB2 interacting protein)
- DBNL (drebrin like)
- GAS7 (growth arrest specific 7)
- KIF20B (kinesin family member 20B)
- KLK8 (kallikrein related peptidase 8)
- LRP2 (LDL receptor related protein 2)
- LRRK2 (leucine rich repeat kinase 2)
- MAP1S (microtubule associated protein 1S)
- MNX1 (motor neuron and pancreas homeobox 1)
- NCKAP1L (NCK associated protein 1 like)
- NYAP1 (neuronal tyrosine phosphorylated phosphoinositide-3-kinase adaptor 1)
- PACSIN1 (protein kinase C and casein kinase substrate in neurons 1)
- PLXNB1 (plexin B1)
- PRICKLE1 (prickle planar cell polarity protein 1)
- SRGAP2 (SLIT-ROBO Rho GTPase activating protein 2)
- TAOK2 (TAO kinase 2)
- TUNAR
- VPS54 (VPS54 subunit of GARP complex)
- WNT5A (Wnt family member 5A)

Further genes annotated to more specific terms (222):
SLITRK3 C9orf72 SEMA3D ISL2 KALRN NTRK1 ENAH DCC PTPRO MAPK8IP2 MAP2 TMEM106B EFNA5 LAMC3 NEFH SLITRK4 CTNND2 EFNA4 A0A8I3PMX5 SEMA4B DAG1 EPHA4 MAP6 PITPNA STK11
BOC MDGA1 PHACTR1 LOC119881742 CELSR2 SZT2 RAB8A SEMA4G DSCAML1 LAMA1 TRIM46 SPAST PLXNA4 SPG11 EDN1 UNC5C SPEGNB CTNNB1 SEMA3E EPHA1 PTPRJ CTNNA2 SLITRK1 SEMA7A SLITRK5
MUSK SEMA6D DOCK7 NTN5 LAMA2 RYK APP EPHA7 PTPRH SSNA1 SLIT2 SEMA4F LAMC2 SNX32 SEMA3F SEMA5A SEMA3B EPHB1 EFNB1 SHANK3 EPHB6 ACTG1 MAP1B SH3GL2 CDK5R1
NTN1 NOTCH1 LAMB2 FOXB1 SEMA4A SMN PLXNA1 BSG NTN3 PPP1R8 RAC1 CNTN5 CELSR3 NFIB NFASC COBL LAMB4 MYOT EFNB3 ROBO4 MYCBP2 HMCN1 TENM2 EFNA3 PLXNA3
EPHB4 IGFALS OTX2 CDC42 TUBB3 NPTN UNC5B BTBD3 NPTX1 NELL2 A0A8I3RV69 BRSK1 NPR2 TENM3 CDK5 SMO LAMA3 RIC1 EPHB3 FZD3 CHN1 ACTBL2 ARK2C NTN4 FLRT3
C12orf57 LAMC1 SLIT1 DOCK10 ROBO1 B4GALT5 A0A8I3Q597 NOTCH2 ABITRAM LAMB3 APLP1 NTNG1 FLRT1 SEMA5B CDKL3 TMEM108 NRN1L CNTN4 ZNF365 NRN1 LLPH GDNF UNC5D SLIT3 RAB3A
FAT4 A0A8I3NQL9 NTNG2 SEMA6C ARHGAP35 ACTL8 DSCAM A0A8I3RVQ1 EDNRA RAB10 MAP1A SHANK1 LGI1 EPHB2 WASF1 AFG3L2 MDGA2 EPHA8 DRAXIN EPHA10 PLPPR4 APLP2 CHRNA7 CNTN1 CNTN3
ULK2 SLITRK6 TENM4 NRP1 SPAG6 PTK7 SEMA6B GAP43 SEMA6A CNTN2 EPHA2 A0A8I3S197 DCDC2 EFNA2 SEMA3G EFNB2 PALLD ZDHHC17 CSF1R LRTM2 CNTN6 ULK1 SDK2 CYFIP2 ALCAM
EFNA1 NRCAM EPHA3 SEMA3C LHX1 SEMA4D ARHGEF25 UNC5A ISL1 SEMA3A SCN11A VASP EPHA5 LAMB1 KIFBP A0A8I3S159 CELSR1 SLITRK2 NEO1 TRIO SEMA4C NRP2
